Organism: Schizosaccharomyces pombe
Source: PomBase single-locus phenotype annotations

Genes whose perturbation gives this phenotype (4):
- bfr1 (plasma membrane brefeldin A efflux transporter Bfr1): bfr1delta (deletion, cell growth assay) PMID:9532803
- pap1 (DNA-binding transcription factor, oxidative stress-responsive Pap1/Caf3): pap1delta (deletion, cell growth assay) PMID:9532803
- pmd1 (leptomycin transmembrane transporter Pmd1): pmd1delta (deletion, cell growth assay) PMID:1349418
- sam1 (S-adenosylmethionine synthetase): sam1-1 (amino_acid_mutation, Not assayed or wild type, cell growth assay) PMID:30240645; sam1-3 (amino_acid_mutation, Not assayed or wild type, cell growth assay) PMID:30240645

Phenotype: sensitive to actinomycin D
A phenotype observed in the vegetative growth phase of the life cycle in which cells show increased sensitivity to actinomycin D. Cells stop growing (and may die) at a concentration of actinomycin D that allows wild type cells to grow.
Identifier: FYPO:0000717
Synonyms: hypersensitive to actinomycin D; sensitive to actinomycin D during vegetative growth
Parent terms: is a sensitive to DNA damaging agents
